Gene set: HS695T
Species: Homo sapiens
Database: Harmonizome dataset CCLE Cell Line Gene CNV Profiles
Description: disease: amelanotic melanoma (skin primary) (Cell Line Ontology, CLO_0004053)
Set type: cell line
Association: gene-cell line associations by copy number variation of gene across cell lines
Measurement: copy number variation by microarray

High copy number (785):
HS6ST2-AS1, FAM133A, CT45A2, GRM8, NAP1L3, HS6ST2, CT45A3, TMEM51, LINC00273, KLHL4, USP26, FGF13, MIR504, FGF13-AS1, SPANXB1, ZIC3, FHL1, GPR101, SLC9A6, MMGT1, ADGRG4, LINC00892, MIR934, ARHGEF6, CD40LG,
F9, SRD5A1P1, SLITRK2, SPANXN4, MIR891A, MIR888, MIR892A, MIR890, MIR891B, MIR892B, MAGEC2, MAGEC1, MAGEC3, SPANXD, TFDP3, GPC4, MAP7D3, MIR320D2, CDR1, LDOC1, RBMX, CXorf66, SNORD61, MIR505, LINC00632,
SOX3, VGLL1, SPANXC, HTATSF1, BRS3, ATP11C, SPANXN3, SLITRK4, UBE2NL, SPANXN2, MIR510, MIR509-2, MIR514B, MIR508, MIR509-1, MIR509-3, MIR506, MIR507, MIR548I4, FMR1NB, FMR1, FMR1-AS1, CT45A6, MCF2, SPANXN1,
DACH2, GPC3, GOLGA4, RASA4CP, SPDYE1, STARD3NL, AOAH-IT1, MIR1200, MIR4795, CHMP2B, POU1F1, AOAH, SAGE1, MAMLD1, MIR2114, HERPUD2, NEUROD6, ADCYAP1R1, AQP1, GHRHR, ANLN, MATCAP2, EEPD1, VPS41, CFAP144P1,
LOC401320, GARS1, VGLL3, GGCT, NOD1, HMX1, LOC650293, DKFZP586I1420, RAB3C, GPR141, EPDR1, SFRP4, NME8, DPY19L2P1, INMT, CRHR2, EOLA2-DT, EOLA2, SEPTIN7, PPP1R17, MIR550B1, MIR550A1, PRR15, FKBP14, MTURN,
PLEKHA8, ZNRF2, SCRN1, AMPH, CCDC102B, INMT-MINDY4, MINDY4, MTM1, ITPRID1, LOC100506497, TRIL, LINC00957, POLD2, POLM, YKT6, DBNL, MIR4649, MYL7, GCK, AEBP1, PGAM2, LOC401324, DPY19L1, ZNRF2P1, MIR550A2,
LINC00997, MIR550B2, WIPF3, NPSR1-AS1, MPLKIP, LSM5, NPSR1, LOC100130673, AVL9, POU6F2-AS1, ELMO1, CDK13, CPVL, LOC646999, YAE1, RALA, LOC100506895, JAZF1-AS1, LINC00265, STK17A, MAGEA11, IDS, EOLA1-DT, MIR3943, MRPL32,
C7orf25, PSMA2, DPY19L1P1, PURB, MIR4657, OGDH, SNORA9, SNHG15, MYO1G, SNORA5B, SNORA5C, SNORA5A, PTPRD, TMED4, DDX56, NPC1L1, COA1, CAMK2B, MTMR1, TBX20, MIR514A3, MIR514A2, NT5C3A, RP9P, KBTBD2,
USP17L19, USP17L25, USP17L9P, USP17L24, USP17L29, USP17L17, USP17L5, USP17L15, USP17L26, USP17L13, USP17L12, USP17L11, USP17L10, USP17L18, USP17L27, USP17L6P, USP17L21, USP17L22, USP17L28, USP17L20, USP17L30, HOXA2, HOTAIRM1, HOXA1, BLVRA,
URGCP-MRPS24, URGCP, MRPS24, TMEM185A, EOLA1, PDE1C, UBE2D4, POLR2J4, TAX1BP1, NACAD, PPIA, FASTKD4, H2AZ2, RAMP3, CREB5, JAZF1, ZMIZ2, CHN2, GLI3, CD99L2, HMGB3, INHBA-AS1, INHBA, SNX10, CBX3,
RP9, KIAA0087, LINC02860, HNRNPA2B1, NFE2L3, LOC441204, SKAP2, MLH1, LRRFIP2, BMPER, SEPTIN7P2, RNY5, ADCY1, HOTTIP, HOXA13, HOXA11, HOXA11-AS, HOXA9, HOXA6, HOXA7, HOXA10-AS, HOXA5, HOXA4, HOXA3, MIR196B,
HOXA10-HOXA9, HOXA-AS3, HOXA10, IGFBP3, IGFBP1, MAGEA8, CDC14C, CCM2, NUDCD3, MIR4330, LINC02902, ZNRF2P2, DPY19L2P3, MIR550A3, LINC00525, FKBP9, EVX1, HIBADH, HECW1, PKD1L1-AS1, MIR105-2, MAGEA5P, MIR767, MIR105-1, LOC646762,
VMA21, GPR50, PRRG3, FATE1, CNGA2, GABRE, MIR452, MAGEA4, TNS3, MAGEA3, MAGEA12, MAGEA6, CSAG1, PNMA5, PNMA3, AFF2, SUN3, HUS1, C7orf57, DEFB131A, UPP1, BGN, MAGEA10, LOC100533997, PASD1,
BBS9, MIR148A, NPY, PKD1L1, CETN2, GABRQ, NSDHL, OSBPL3, GSDME, PALS2, L1CAM, ABCD1, BCAP31, SLC6A8, PNCK, IDH3G, PLXNB3, SRPK3, PDZD4, SSR4, DUSP9, CCNQ, NUP42, CLK2P1, FAM221A,
CCDC126, TRA2A, RPS2P32, MALSU1, GPNMB, IGF2BP3, CYCS, NPVF, SPMIP4, MTVR2, DGKE, MIR3614, TRIM25, ZFP92, FAM3A, RENBP, NAA10, AVPR2, OPN1MW2, OPN1MW, TARP, HYCC1, ABCA13, HAUS7, GABRA3,
ZNF185, COIL, C17orf67, CTAG2, ZNF275, MAGEA1, TMLHE, ATP2B3, TKTL1, IKBKG, G6PD, TEX28, MIR718, IRAK1, ARHGAP4, HCFC1, MIR3202-1, MIR3202-2, OPN1LW, TMEM187, KLHL7, TREX2, RTF2, FAM209A, FAM209B,
GCNT7, CASS4, AURKA, CSTF1, MIMS2, ANKFN1, F8, SMIM9, FUNDC2, CMC4, MTCP1, BRCC3, NTSR1, GAB3, SNORA56, SNORA36A, DKC1, MIR664B, NOG, LINC01056, LINC00029, KLHL7-DT, SNORA70, RPL10, SLC10A3,
MECP2, AKAP1, LINC00659, SP4, HELZ2, MRGBP, OGFR, PCMTD2, COL9A3, DPH3P1, TCFL5, DIDO1, BHLHE23, GID8, RPL23P8, SP8, SLC17A9, ABCB5, SUGCT, CLIC2, RAB39B, RNF126P1, SCPEP1, HAR1B, HAR1A,
MPP1, TFAP2C, CDCA7L, MIR124-3, PPDPF, SOX18, C20orf204, DDX11L10, LKAAEAR1, RGS19, NPBWR2, UCKL1-AS1, ZNF512B, PRPF6, SAMD10, STK31, TAFAZZIN, DNASE1L1, UBL4A, FNDC11, PLXNA3, PTK6, LAGE3, SRMS, FAM50A,
GDI1, ATP6AP1, MC3R, EEF1A2, TCEA2, ARFGAP1, MIR4326, MYT1, FLJ16779, YTHDF1, CHRNA4, RAPGEF5, LOC63930, NKAIN4, BIRC7, MIR3196, GMEB2, MMD, LOC100506178, IL6, GAPT, TOM1L1, TOMM7, COX11, TPD52L2,
ABHD16B, ATPSCKMT, MIR1914, MIR647, UCKL1, MIR941-2, MIR941-1, MIR941-3, MIR941-4, CBLN4, DNAJC5, SNORD93, ZGPAT, PSMA7, FLNA, SS18L1, LSM14B, SLCO4A1, SLCO4A1-AS1, EMD, MTG2, COL20A1, PCTP, PARD6G-AS1, ITGB8,
HLF, MIR133A2, MIR1-1HG, CRMA, MIR1-1, MIR1257, DNAH11, MARCHF6, CCT5, ANKRD33B, ROPN1L, PARD6G, KCNQ2, STXBP4, TMEM100, POT1, PLK2, HRH3, HYAL6P, WASL, HYAL4, ARFRP1, TNFRSF6B, NDUFA5, IQUB,
ASB15, LMOD2, RTEL1, STMN3, RTEL1-TNFRSF6B, NME2, NME1, NME1-NME2, ZNF775, LINC00996, REPIN1, RARRES2, LOC728743, GIMAP8, GIMAP7, GIMAP4, LRRC61, ZBED10P, DAP, GIMAP6, INSIG1, GIMAP1, TMEM176B, TMEM176A, LOC285692,
GIMAP5, GIMAP1-GIMAP5, CMBL, AOC1, WDR86-AS1, MIR3907, CRYGN, WDR86, GBX1, NUB1, ASB10, SMARCD3, MIR671, CHPF2, PAXIP1-AS2, ABCF2, XRCC2, ASIC3, VBP1, CNPY1, KCNH2, TMUB1, FASTK, ABCB8, CDK5,
TMEM229A, SLC4A2, EN2, LIME1, SLC2A4RG, NOS3, KIF2B, ATG9B, SPAM1, PIP, GPR37, LOC154872, RBM38, NOBOX, PAXIP1, PAXIP1-DT, HTR5A-AS1, PMEPA1, MIR4532, LINC02089, HTR5A, MIR4758, ZBP1, PCK1, CTCFL,
TAS2R16, RBBP8NL, ACTR3B, RHEB, RPS21, CABLES2, SPO11, MIR4325, MTRNR2L3, RAE1, RNF148, RNF133, AGAP3, BMP7, ZBTB46, TPK1, PRKAG2-AS1, OSBPL2, PRKAG2, OR2A12, OR2A25, OR2A2, TAS2R40, GSTK1, CASP2,
TMEM139, POU6F2, OR6W1P, OR6V1, SLC13A1, OR2A5, GATA5, SHH, GALNT11, OR2A14, FEZF1-AS1, FEZF1, FABP5P3, LINC01003, ADRM1, LAMA5, TAF4, UTP18, GALNTL5, OR9A2, MIR548F4, TAS2R60, TAS2R41, ZYX, FAM131B,
MBTD1, EPHA1, OR6B1, CLCN1, STEAP1B, GIMAP2, AASS, OR2F1, CUL1, PTPRZ1, MIR646HG, OPRL1, DOK5, EDN3, OR2F2, MIR490, TRPV5, SOFU1, KEL, MIR592, EPHB6, TRPV6, WDR91, AHCYL2, TMEM140,
CYREN, CDH26, STRA8, SLC13A4, FAM180A, STMP1, NUP205, KIAA1549, ZC3HAV1L, CADPS2, ZC3HAV1, CNOT4, LOC100506384, TNPO3, TPI1P2, PFDN4, AGK, CHRM2, MIR4533, LOC349160, EZH2, ZNF800, UPK3BL1, MTPN, LUZP6,
KMT2C, POLR2J2, TSPAN12, C7orf33, ZNF831, TSPAN33, SMO, ARF5, GCC1, FSCN3, PAX4, ING3, LOC407835, MIR4468, AGBL3, WNT16, RNU6-67P, PPP1R3D, FAM217B, STRIP2, PHACTR3, PRSS37, LOC100130880, OR9A4, CREB3L2,
CLEC5A, TAS2R38, TAS2R3, SSBP1, TAS2R5, TAS2R4, SYCP2, NELFCD, SLMO2-ATP5E, PRELID3B, TMEM213, TUBB1, ATP5F1E, CTSZ, ATP6V0A4, SVOPL, PTN, DGKI, PRSS1, DENND11, WEE2-AS1, WEE2, GARIN1A, LINC01000, KCP,
ATP6V1F, LOC100130705, PDIA4, IRF5, OPN1SW, CALU, CCDC136, FLNC, METTL2B, GARIN1B

Low copy number (237):
EML4, STAU1, HECTD2-AS1, UBAP2, DCAF5, ZFP36L1, ASAH2B, A1CF, OGDHL, C10orf53, PARGP1, PARG, ZNF239, ZNF32, ZNF32-AS3, ZNF32-AS1, ZNF32-AS2, ZNF485, ZNF487, CSGALNACT2, ZFAND4, FXYD4, LOC100130539, CXCL12, FAM170B,
MIR4294, VSTM4, RPL13AP5, LRRC18, MAPK8, PGBD3, DRGX, SLC18A3, C10orf71, TMEM273, MSMB, AGAP7P, NCOA4, NR1H4, ANKRD30BP3, MIR3156-1, RSU1P2, ZNF22-AS1, DEPP1, ZNF22, OR13A1, PTDSS1, TMEM72, HNRNPA3P1, LINC00619,
LINC00841, FAM170B-AS1, NEU2, LOC100286922, SPP2, MSL3B, HJURP, ARL4C, ERCC6, KLF7, RASSF4, PCSK5, HNRNPF, ECEL1, WDFY4, ALPI, SAG, SCARNA6, SCARNA5, CHRNG, CHRND, TIGD1, MIR5001, SNORC, EIF4E2,
ALPP, DNAJB3P, UGT1A1, USP40, GDF10, GIGYF2, KCNJ13, ATG16L1, ACTR3BP5, LINC00999, NBEAL1, EFHD1, ECEL1P2, DGKD, UGT1A10, UGT1A8, UGT1A5, UGT1A4, UGT1A6, UGT1A3, UGT1A7, UGT1A9, GDF2, SEPTIN7P9, ALOX5,
KCNH5, NGEF, CXADRP2, COPS8, ACKR3, GBX2, ASB18, GPIHBP1, HSD17B7P2, ZNF717, TMEM72-AS1, SPNS3, ZNF488, DRC11, SYT15, GPRIN2, PCAT19, LOC100129055, ZNF33A, ACTN1, CSTF2T, MIR514A1, LINC00840, MIR605, INPP5D,
LINC01107, ZNF25, PRLH, RAB17, SHLD2P3, ASB1, MIR603, ALPG, ZNF37A, CTSLP2, PRSS56, RBM44, IFT54, HES6, LOC643387, PER2, FLJ43879, SCLY, LOC151174, ESPNL, COL6A3, FRMPD2, HNRNPA1P33, TRPM8, ZNF33BP1,
ERG, RBP3, MIR4441, DIS3L2, MTRNR2L7, ILKAP, MIR2467, KLHL30, MIR4269, RNPEPL1, MIR149, PP14571, TWIST2, LOC150935, ZNF248, RASGEF1A, TIMM23, LOC340357, AGAP6, MGC16025, NFIB, MAB21L4, AGXT, LOC200772, CAPN10,
DUSP28, STK25, BOK, RTP5, PDCD1, C10orf67, PTF1A, OTUD1, SCN3B, LINC01310, UBE2F, NF1P2, GPR35, GPC1, OR6B3, PRR21, OR6B2, SGMS1, SEPTIN2, HDLBP, ATG4B, THAP4, NEU4, ANO7, NPY4R,
MIR4440, RAMP1, UBE2F-SCLY, COPS9, VAV2, MTERF4, SH3BP4, MIR4786, GAL3ST2, D2HGDH, PPP1R7, NDUFA10, MSRB2, MLPH, ING5, DTYMK, OTOS, RET, AQP12A, AQP12B, FARP2, SNX29, KIF1A, ANKMY1, LRRFIP1,
PASK, LOC728323, LINC00842, GRID1, XG, PLA2G10, ANKRD30A, ARMC3, SNED1, RETREG1, CHAT, PIP4K2A
